phosphatidylglycerol metabolic process
Rattus norvegicus, Gene Ontology annotations

The chemical reactions and pathways involving phosphatidylglycerols, any of a class of phospholipids in which the phosphatidyl group is esterified to the hydroxyl group of glycerol. They are important constituents of cell membranes.

Identifier: GO:0046471
Synonyms: phosphatidylglycerol metabolism
Parent terms: is a glycerophospholipid metabolic process
Child terms with annotated genes: phosphatidylglycerol biosynthetic process (5); cardiolipin metabolic process (9); phosphatidylglycerol catabolic process (2); phosphatidylglycerol acyl-chain remodeling (2)
Aspect: biological process
Evidence codes: IBA biological aspect of ancestor; IEA electronic annotation; ISO sequence orthology; ISS sequence or structural similarity

Genes annotated directly (7):
- Abca3 (ATP binding cassette subfamily A member 3): involved in, IEA; ISO
- Pla2g10 (phospholipase A2, group X): involved in, ISS; IBA; ISO
- Pla2g15 (phospholipase A2, group XV): involved in, ISS; IEA; ISO
- Pla2g1b (phospholipase A2 group IB): involved in, ISS; IBA; ISO
- Pla2g2d (phospholipase A2, group IID): involved in, ISO
- Pla2g2e (phospholipase A2, group IIE): involved in, ISO
- Pla2g3 (phospholipase A2, group III): involved in, IEA; ISO

Genes annotated directly: involved in, IBA (5):
- Pla2g2f (phospholipase A2, group IIF)
- Pla2g5 (phospholipase A2, group V)
- Pla2g2a (phospholipase A2 group IIA)
- Oc90 (otoconin 90)
- Pla2g2c (phospholipase A2, group IIC)

Further genes annotated to more specific terms (13):
Tafazzin, Pgs1, Ptpmt1, Pla2g4a, Mecp2, Pnpla8, Serac1, Hadha, Pla2g6, Tamm41, Crls1, Gpam, Plb1
